# transmembrane transport

Organism: Danio rerio
Source: Gene Ontology annotations
Aspect: biological process
Further genes annotated only to more specific terms: 400
Evidence codes: IBA biological aspect of ancestor; IDA direct assay; IEA electronic annotation; ISS sequence or structural similarity

The process in which a solute is transported across a lipid bilayer, from one side of a membrane to the other.

Genes annotated directly (4):
- pkd2 (polycystic kidney disease 2): involved in, ISS
- slco1d1 (solute carrier organic anion transporter family, member 1D1): acts upstream of or within, IDA PMID:26055554 | involved in, IEA
- slc47a2.1 (solute carrier family 47 member 2, tandem duplicate 1): involved in, IEA; ISS
- slc39a14 (solute carrier family 39 member 14): involved in, IEA; ISS

Genes annotated directly: involved in, IEA (472):
slc39a5, slc16a2, slc7a3a, abcb10, lrrc8ab, svopa, slc39a7, slco3a1a, slc2a9l1, cnga4, slc24a2b, slco1e1, slc25a36a, slc41a2a, slc49a3, kcng4b, slc39a10, slc18a3b, kcnq5a, mfsd8l2, slc37a4b, rhbg, ryr1b, slc5a7b, kcnc1b,
slc2a11b, slc39a13, slc22a23a, si:cabz01068815.1, slc7a1a, slco1f4, cnga3b, slc9a6a, abcd4, cacna1ab, slc2a13a, slco1f1, trpm4a, hcnl1, gjc4a.2, clcn2b, gja8a, spns3, flvcr2b, slc26a1, slc16a12a, slc22a23b, slc60a2b, slc30a9, mfsd2al2,
si:ch73-352p4.8, slc2a1b, slc25a25b, slc9a2, clcn1a, pknox2, flvcr2a, mpv17, kcna3b, slc25a22a, slc40a1, slc71a2b, sv2a, slc5a6a, ryr1a, gjd2b, gpr155a, slc7a9, slc17a6b, mfsd1, slc47a2.2, slc25a29, slc35f2l, gpr155b, cacna1ha,
trpv6, si:dkey-106n21.1, kcnd3, kcnh1b, slc30a5, gja10b, slc12a7b, kcna2a, kcnq2a, gjd4, ucp2, cnnm4b, mfsd8l1, trpm7, trpm1a, slc16a13, kcnv2a, slc12a10.1, cnnm1, bcl2b, slc13a5b, kcnh2a, slc4a2b, slc18a2, slc25a23a,
si:zfos-323e3.4, spns2, abca5, abca3b, abcd2, slc24a1, slc26a4, abca1a, mfsd12b, slc26a6.1, sv2bb, slc25a39, gja3, slc41a2b, slc41a3, slc43a3a, slc45a4a, slc7a3b, slc12a1, trpc4a, sv2ca, gjc4b, slc22a13b, slc7a8a, aqp4,
hcn2b, slc25a38a, kcnh1a, slc16a10, slc12a7a, slc12a10.2, hcn3, slc23a1, slc39a8, cyb561a3b, slc7a8b, slc25a38b, abcd1, slc37a2, zgc:165507, slc47a5, gjb9a, si:ch211-106h11.1, slc35b4, slc2a3a, slc67a1, cacna1db, gjd6, gjz1, oca2,
abcc1, slc17a8, slc30a7, cacna1ia, slc2a9l2, kcnb2b, kcna5, cacna1bb, kcng4a, cacna1eb, kcnq5b, kcng2, cnga2b, kcna10a, hcn4, slc25a17, slc30a4, kcnab1a, slc4a11, sfxn2, slc26a6l2, slc18b1, si:dkey-43k4.5, kcna1b, boka,
si:dkey-119m7.4, slc2a12, cyb561a3a, kcnv1, gjd1b, scn8aa, slc25a25a, slc25a13, slc4a4a, cftr, si:dkey-166k12.1, slc2a1c, slc8b1, kcnab2a, clcn3, slc25a24, slc30a1a, cnnm4a, slc16a6a, apnl, wu:fb13g09, kcnh3, slc2a5, cacna1ib, slc15a1a,
slc16a4, vdac3, slc15a5, slc5a3a, trpm4b.1, si:dkey-190l8.2, kcnh8, si:ch73-334d15.4, tomm40, abca12, si:dkey-178e17.1, slc24a4a, si:ch211-254p10.2, svopl, slc44a2, rhcgl1, slc7a7, slc24a4b, slc2a10, slc7a14b, panx1b, slc16a5b, zmp:0000001267, itpr2, slc16a9a,
si:dkey-246g23.4, kcna2b, slc23a2, slc12a8, slc4a5b, slc17a6a, sfxn4, slc5a10, slc12a6, slc22a5, hcn1, kcnf1b, slc25a43, nalcn, si:rp71-39b20.4, slc30a10, kcnab2b, slc51a, abca4b, slc4a10a, itpr3, aqp11, kcnv2b, slc2a11a, slc25a1b,
timm23b, slc25a10a, slc25a42, zgc:153039, mfsd1l, cax2, slc15a2, kcnab1b, slco2b1, clcn5a, slc2a3b, ryr2a, slc37a3, slc5a8l, gja5a, abca2, scn4aa, slco3a1b, scn8ab, cngk, slc26a6.2, slc12a9, cnga3a, abcg8, mfsd8,
slc30a1b, slco1f3, cacna1sa, scn12aa, si:dkey-5g14.1, cnga1b, slc12a3, slc44a4, slc7a14a, slc12a2l, aqp7, aqp8b, cybrd1, kcnh7a, abcc9, spns1, kcna4, scn1lab, kcnh7b, slc30a2, si:dkey-251i10.1, kcnq1.2, slc16a8, gja1b, slco1f2,
lrrc8c, clcn6, slc15a4, flvcr1, cnnm2b, slc12a5b, tmem184c, tpcn1, slc7a10a, slc45a4b, slc2a15a, zgc:77158, trpc5a, kcnq2b, slc24a6a, kcnq1.1, abcc8b, slc12a2, slc13a1, gja13.2, slc35b1, slc24a3, lrrc8db, slc7a10b, slc7a11,
si:ch1073-513e17.1, trpm3, kcnq4, slc15a1b, kcnb1, cngb3.2, mfsd2al1, slc5a3b, slc47a1, trpm2, slc25a47b, gje1a, slc39a9, gja12.2, cacna1hb, slc5a7a, abca1b, slc9a1a, slc22a13a, slc67a2, slc17a5, si:dkey-16n15.6, slc4a5a, cnga1a, slc25a44a,
kcng3, ryr3, clcn5b, slc18a3a, trpm1b, cacna1da, si:cabz01083442.1, sfxn5b, slc23a3, oatx, piezo1, gja1a, slc4a8, slc12a4, kcnc3b, slc39a11, rhcgb, kcnq3, kcnc3a, slc44a5a, abca7, cacna1c, si:dkeyp-120h9.1, gjb1b, slc39a4,
slc71a2a, abch1, slc26a10, prf1.5, slc39a1, slc39a6, slc43a2b, slc33a2, scn4ab, slc16a12b, slc12a5a, slc25a40, slc16a6b, slc5a5, cacna1ba, slc4a10b, hvcn1, slc9a7, slc22a7b.3, slc7a6, slc17a9a, slc7a2, slc35f1, slc7a5, slc22a6l,
slc22a31, kcnma1a, slc16a3a, abcb6b, slc17a7b, kcnh2b, kcnma1b, abcc4, slc20a2, slc5a12, xpr1b, clcn1b, slc16a1b, slc25a23b, slc25a47a, slco5a1a, slc8a2b, abcc10, trpv4, cacna1aa, cacna1fa, trpc5b, slc16a5a, cacna1g, kcnb2a,
kcnd2, atp13a3, slc25a33, slc39a3, sfxn5a, slc5a9, cacna1fb, kcnd1, slc71a1-1, kcnh4b, hcn4l, trpm5, slc26a2, slc45a1, slc30a8, slc25a36b, slc26a5, kcnh5b, kcna3a, kcna7, kcna1a, aqp10b, slc43a1a, slc16a7, slc8a3,
abcc13, slc8a2a, cacna1ea, slc24a2a, itpr1b, prf1.7, slc25a18, kcna10b, slc44a5b, slc25a14, hcn5, itpr1a, slc25a22b, trpv1, slc25a48, ryr2b, sv2, slc9d1, gsdmea, lrrc8da, slc12a10.3, si:dkey-91f15.8

Genes annotated directly: involved in, IEA; IBA (25):
- abcb11a (ATP binding cassette subfamily B member 11a)
- abcb11b (ATP binding cassette subfamily B member 11b)
- abcb6a (ATP binding cassette subfamily B member 6 (LAN blood group) a)
- abcb7 (ATP binding cassette subfamily B member 7)
- abcb8 (ATP binding cassette subfamily B member 8)
- abcb9 (ATP binding cassette subfamily B member 9)
- abcc12 (ATP binding cassette subfamily C member 12)
- abcc3 (ATP-binding cassette, sub-family C (CFTR/MRP), member 3)
- abcc6a (ATP binding cassette subfamily C member 6a)
- abcc6b.2 (ATP binding cassette subfamily C member 6b, tandem duplicate 2)
- abcc8 (ATP binding cassette subfamily C member 8)
- si:dkey-162b23.4 (si:dkey-162b23.4)
- slc13a4 (solute carrier family 13 member 4)
- slc13a5a (solute carrier family 13 member 5a)
- slc2a13b (solute carrier family 2 member 13b)
- slc2a6 (solute carrier family 2 member 6)
- slc44a1a (solute carrier family 44 member 1a)
- slc44a1b (solute carrier family 44 member 1b)
- slc46a1 (solute carrier family 46 member 1)
- slc46a2 (solute carrier family 46 member 2)
- tap1 (transporter 1, ATP-binding cassette, sub-family B (MDR/TAP))
- tap2a (transporter associated with antigen processing, subunit type a)
- tap2t (transporter associated with antigen processing, subunit type t, teleost specific)
- zgc:174356 (zgc:174356)
- zgc:63569 (zgc:63569)

Genes annotated directly: involved in, IBA (15):
- abcg2c (ATP-binding cassette, sub-family G (WHITE), member 2c)
- abcg4a (ATP binding cassette subfamily G member 4a)
- atp13a1 (ATPase 13A1)
- mfsd2aa (MFSD2 lysolipid transporter A, lysophospholipid a)
- mfsd2ab (MFSD2 lysolipid transporter A, lysophospholipid b)
- mfsd2b (MFSD2 lysolipid transporter B, sphingolipid)
- slc35a3a (solute carrier family 35 member A3a)
- slc35a4 (solute carrier family 35 member A4)
- slc35a5 (solute carrier family 35 member A5)
- slc35d3 (solute carrier family 35 member D3)
- slc35e3 (solute carrier family 35 member E3)
- slc4a2a (solute carrier family 4 member 2a)
- slc4a3 (solute carrier family 4 member 3)
- slc4a4b (solute carrier family 4 member 4b)
- slc4a7 (solute carrier family 4 member 7)

Identifier: GO:0055085
Synonyms: membrane transport
Parent terms: is a transport; is a cellular process
Child terms with annotated genes: sulfite transmembrane transport (1); amino acid transmembrane transport (54); xenobiotic transmembrane transport (1); nitrate transmembrane transport (1); nucleotide-sugar transmembrane transport (8); polyol transmembrane transport (2); carbohydrate transmembrane transport (25); monoatomic ion transmembrane transport (576); vacuolar transmembrane transport (4); phosphate ion transmembrane transport (8); vitamin transmembrane transport (9); oligopeptide transmembrane transport (7); RNA import into mitochondrion (1); alkanesulfonate transmembrane transport (2); sodium-independent organic anion transport (6); azole transmembrane transport (3); xenobiotic export from cell (4); protein transmembrane transport (21); urea transmembrane transport (3); ammonium transmembrane transport (3); purine-containing compound transmembrane transport (13); pyrimidine-containing compound transmembrane transport (6); import across plasma membrane (60); export across plasma membrane (15); cytosol to Golgi apparatus transport (4); nucleoside transmembrane transport (7); nucleotide transmembrane transport (13); S-adenosyl-L-methionine transmembrane transport (1); polyamine transmembrane transport (1); sulfate transmembrane transport (10); carnitine transmembrane transport (2); carboxylic acid transmembrane transport (72); mitochondrial transmembrane transport (23)
